Organism: Macaca mulatta
Source: Gene Ontology annotations
Aspect: molecular function
Evidence codes: IEA electronic annotation

Genes annotated directly (2):
- NMT1 (N-myristoyltransferase 1): enables, IEA
- NMT2 (N-myristoyltransferase 2): enables, IEA

GO term: CoA-dependent peptidyl-lysine N6-myristoyltransferase activity
Catalysis of the reaction: L-lysyl-[protein] + tetradecanoyl-CoA = CoA + H+ + N(6)-tetradecanoyl-L-lysyl-[protein].
Identifier: GO:0140770
Parent terms: is a peptidyl-lysine N6-myristoyltransferase activity
